# Tal1 (T cell acute lymphocytic leukemia 1)

Organism: Mus musculus
Source: RegNetwork

Targets (24):
Cd69, Csnk2a1, Epb42, Ets1, Gata1, Gata2, Hdac1, Id2, Kdm1a, Kdr, Ldb1, Lmo1, Lmo2, Lmo3, Nfkb1, Notch3, Rcor2, Rnf41, Runx1, Sin3a, Tcf12, Tcf3, Trim27, Trim33
